Phenotype: Jaw swelling
Species: Homo sapiens
Database: Human Phenotype Ontology gene annotations
Description: Abnormal enlargement in the upper jaw (maxilla) or in the lower jaw (mandible).
Identifier: HP:0030793
Parent terms: is a Abnormal jaw morphology

Genes with this phenotype in their diseases (2):
- SH3BP2 (SH3 domain binding protein 2): cherubism (OMIM:118400, 20/24)
- TBC1D2B (TBC1 domain family member 2B): neurodevelopmental disorder with seizures and gingival overgrowth (OMIM:619323, 3/4)
